Kinase: PLK1 (polo like kinase 1)
Species: Homo sapiens
Database: KEA3, PhosD.All library
Content: substrates predicted by PhosD

Predicted substrates (1189):
AAAS, AAMP, ABCA1, ABCC1, ABCD3, ABCF1, ABL1, ABLIM1, ABR, ACTN1, ACTN4, ACVR1, ADNP, AFAP1L2, AFDN, AGGF1, AHR, AIRE, AKAP17A, AKT1, AKT2, ALK, ALYREF, AMBRA1, AMHR2,
ANAPC2, ANAPC4, ANAPC5, ANAPC7, ANK3, ANKRD28, ANKRD44, ANKRD52, AP1B1, AP2A1, AP2B1, AP3B1, AP3D1, AP4B1, APBB1, APC, APC2, APPL1, ARAP1, ARF1, ARF6, ARHGAP1, ARHGAP26, ARHGAP32, ARHGAP5,
ARHGEF18, ARHGEF39, ARID1A, ARMC8, ARMCX2, ASAP1, ASAP2, ASB15, ASB16, ASB2, ASB9, ASH2L, ATF2, ATF7, ATM, ATP5F1B, ATR, AURKA, AURKB, AXIN1, AXIN2, BAG3, BARD1, BBS1, BBS4,
BBS7, BCAS3, BCL10, BCL3, BCL6, BCR, BIRC3, BIRC6, BLM, BMI1, BMP2K, BMPR2, BMX, BOP1, BRAF, BRAP, BRCA1, BRCA2, BRD1, BRSK1, BRSK2, BTK, BTN1A1, BTRC, BUB1,
BUB1B, BUB3, BZW1, CABLES1, CACYBP, CALML5, CALU, CAMK2D, CAND1, CAPN1, CAPN2, CAPNS1, CASK, CASKIN1, CASP10, CASP2, CASP4, CASP8, CASP8AP2, CASP9, CBL, CBLB, CCNA1, CCNA2, CCNB1,
CCNB2, CCND1, CCNE1, CCNF, CCNG1, CCNK, CCNT1, CDC16, CDC20, CDC23, CDC27, CDC40, CDC42, CDC5L, CDC6, CDK1, CDK10, CDK11A, CDK11B, CDK12, CDK13, CDK2, CDK4, CDK5, CDK5R1,
CDK6, CDK7, CDK9, CDKN2A, CDKN2C, CEBPZ, CENPB, CENPE, CEP55, CEP70, CFAP52, CFLAR, CFTR, CHAMP1, CHD3, CHD8, CHEK2, CHFR, CHN2, CHUK, CIAO1, CLASP2, CLIP1, CLIP3, CLIP4,
CLK3, CLTC, CMYA5, CNBP, COPB1, COPE, COPG1, COPG2, COPS2, COPS3, COPS4, CORO1B, CORO2B, CPSF4, CPSF6, CPSF7, CRK, CRKL, CRYAB, CSE1L, CSNK1A1, CSNK1D, CSNK1E, CSNK1G2, CSNK2A1,
CSNK2A2, CTCF, CTCFL, CTNNB1, CTNNBL1, CTNND1, CTNND2, CUL1, CUL2, CUL3, CUL4A, CUL5, CUL7, CUX1, CYLD, CYTH2, CYTH3, DAAM1, DAB2, DAB2IP, DAPK1, DAPK3, DAXX, DBF4, DCAF11,
DCAF4, DCAF4L2, DCST1, DCTN1, DDB1, DDB2, DDR1, DDX1, DDX17, DDX18, DDX19B, DDX21, DDX23, DDX24, DDX39A, DDX39B, DDX3X, DDX5, DDX50, DEDD, DEK, DGCR8, DGKE, DHX15, DHX9,
DIAPH1, DICER1, DIXDC1, DLG1, DLG5, DMC1, DMD, DMPK, DMWD, DNAJC13, DNAJC7, DNMBP, DNMT3B, DPF2, DPPA2, DST, DUSP10, DUSP16, DUSP22, DUSP7, DUSP8, DVL1, DVL2, DVL3, DYNC1H1,
DYNC1I1, DYNC1I2, DYNC2I1, DYRK2, DZIP1, E2F1, E2F2, E2F3, ECT2, EDAR, EED, EEF2, EEF2K, EFTUD2, EGFR, EGR1, EIF2AK2, EIF2AK3, EIF3E, EIF3G, EIF3I, EIF3M, EIF4A1, EIF4A2, EIF4A3,
EIF4B, EIF4G2, EIF5A, EIF5A2, EIF5B, EIPR1, ELAVL1, ELF4, ELK1, ELK3, ELK4, ELMO2, EML1, EP400, EPAS1, EPB41, EPB41L1, EPHA1, EPHA2, EPHB1, EPHB2, EPS15, ERAL1, ERBB2, ERCC6,
ERCC6L, ERG, ETV6, EVL, EWSR1, EZH2, EZR, FADD, FANCG, FANCL, FANCM, FAS, FBXO45, FBXW11, FBXW2, FBXW4, FBXW7, FBXW8, FER, FERMT2, FES, FGD6, FGFR1, FKBP4, FKBP5,
FKBP8, FLII, FLT1, FMNL1, FOXC2, FOXJ3, FOXO1, FOXO3, FOXO4, FRK, FUS, FYN, G3BP1, G3BP2, GAB1, GABPA, GABPB1, GAK, GALK1, GAS7, GCA, GEMIN5, GIT1, GLIS2, GLS,
GNB1, GNB2, GNB4, GNB5, GOPC, GORASP1, GORASP2, GPKOW, GPN1, GRB10, GRB14, GRB2, GRB7, GRK5, GRWD1, GSK3A, GSK3B, GTF2B, GTF2F1, GTF2F2, GTF2H1, GTF3A, GTF3C3, GTPBP4, GZF1,
H1-1, H1-10, H1-2, H1-5, HACE1, HAND2, HAT1, HDAC6, HECW2, HGS, HIC1, HIF1A, HIPK2, HIPK3, HIVEP2, HMGB1, HNF1A, HNRNPA0, HNRNPA1, HNRNPA2B1, HNRNPC, HNRNPD, HNRNPF, HNRNPH1, HNRNPH3,
HNRNPL, HNRNPM, HNRNPU, HOMER3, HOXA11, HOXA3, HOXA7, HOXB9, HOXC10, HRAS, HRNR, HSF1, HSF2, HSF4, HSP90AA1, HSP90AB1, HSP90B1, HSPB1, HSPB2, HSPBP1, HTRA2, HTT, HUWE1, IFI16, IFIT3,
IFRD1, IFT122, IFT140, IGF1R, IGF2BP1, IKBKB, IKBKE, IKBKG, ILK, ING4, ING5, INO80, INPPL1, INSR, INVS, IPO11, IPO13, IPO5, IPO7, IPO9, IQGAP1, IRAK1, IRF1, IRF3, IRF7,
IRS1, IRS2, IRS4, ITCH, ITK, ITSN1, JADE1, JADE2, JADE3, JAK1, JAK2, JAK3, JUP, KANK1, KAT2A, KAT2B, KAT5, KAT7, KDM1A, KDM4B, KDR, KIF11, KIF14, KIF15, KIF18A,
KIF20B, KIF21B, KIF22, KIF23, KIF4A, KIF5A, KIFBP, KIFC3, KMT2A, KMT2B, KMT2D, KPNA1, KPNA2, KPNA3, KPNA4, KPNB1, L3MBTL3, LARP1, LARP7, LATS1, LATS2, LIG4, LLGL1, LNX2, LPCAT1,
LRPPRC, LRRK2, LRSAM1, LRWD1, LYN, MACF1, MAGI1, MAGI2, MAGI3, MALT1, MAP2K1, MAP2K4, MAP2K6, MAP2K7, MAP3K1, MAP3K10, MAP3K11, MAP3K13, MAP3K14, MAP3K2, MAP3K3, MAP3K4, MAP3K5, MAP3K7, MAPK1,
MAPK10, MAPK12, MAPK14, MAPK3, MAPK6, MAPK8, MAPK8IP1, MAPK8IP2, MAPK8IP3, MAPK9, MAPKAPK2, MAPKBP1, MARCHF5, MARK3, MAST1, MAST2, MAST3, MAX, MCM7, MCM8, MCPH1, MCRS1, MDC1, MDM4, MECOM,
MEOX2, MEP1B, MET, MEX3B, MIB1, MID1, MIF4GD, MITF, MKNK2, MKRN1, MLLT10, MLST8, MLX, MLXIP, MLXIPL, MNT, MOK, MOS, MPP1, MPRIP, MRTFB, MSN, MTA1, MTA2, MTHFSD,
MTIF2, MTOR, MVK, MXD1, MXD4, MYC, MYD88, MYL12A, MYL6, MYL9, MYLK, MYO7A, NAA20, NAT10, NBN, NCAPG, NCK1, NCK2, NCOA2, NCOA3, NEDD1, NEDD4, NEDD4L, NEFL, NEK1,
NEK2, NEK6, NEK9, NF2, NFATC2, NFATC3, NFATC4, NFKB1, NFKB2, NFKBIA, NFKBIB, NFX1, NGFR, NHERF1, NHERF2, NHLRC1, NINL, NKX3-1, NLK, NLRP2, NOC4L, NOD2, NOL3, NONO, NOTCH1,
NPM1, NPM3, NRAS, NSD2, NTRK1, NUAK1, NUCLEOLIN, NUDC, NUDCD1, NUDCD2, NUMB, NUP50, NWD1, NXF1, OPTN, ORC1, OSBP2, OSBPL1A, OSBPL6, P3H4, PA2G4, PABPC1, PABPC4, PAFAH1B1, PAK1,
PAK2, PAK3, PAK4, PALB2, PALS2, PAN2, PAN3, PARD3, PARD6A, PARD6B, PARP1, PAX2, PAX6, PAXIP1, PBK, PCGF2, PDGFRA, PDGFRB, PDLIM1, PDPK1, PDS5A, PDS5B, PDX1, PEA15, PEX7,
PHC2, PHF8, PHIP, PHLDA3, PIAS1, PIAS2, PIAS4, PICK1, PIDD1, PIK3CA, PIK3CB, PIK3R1, PIK3R2, PIK3R3, PIM1, PIN1, PINX1, PKMYT1, PKN1, PKN2, PKP1, PKP2, PLCB2, PLCG1, PLEKHJ1,
PLK1, PLK3, PML, PMS1, PMS2, PNKP, POC1A, POC1B, POLR2L, POLR3F, PPID, PPIL4, PPP1R12A, PPP1R13B, PPP1R13L, PPP2R1A, PPP2R2A, PPP2R2B, PPP2R3A, PPP2R3B, PPP2R3C, PPP2R5A, PPP2R5B, PPP2R5C, PPP2R5D,
PPP2R5E, PPP5C, PREB, PRKACA, PRKCA, PRKCB, PRKCD, PRKCE, PRKCG, PRKCI, PRKCQ, PRKCZ, PRKD1, PRKD2, PRKDC, PROP1, PRPF19, PRPF40A, PRPF6, PRPH, PSKH1, PSMC4, PSMC5, PSMD1, PSMD11,
PSMD12, PSMD3, PSMD6, PSMD9, PTBP1, PTEN, PTGES3, PTK2, PTK2B, PTK7, PTPN11, PTPN13, PTPN14, PTPN21, PTPN6, PTPRK, PTPRM, PTPRU, PUF60, PYCARD, PYGO1, RAB11A, RAB11B, RAB11FIP3, RAB11FIP4,
RAB12, RAB14, RAB25, RAB35, RAB3D, RAB4A, RAB6A, RAB8A, RAB8B, RAC1, RACGAP1, RACK1, RAD17, RAD18, RAD51, RAD54B, RAF1, RAG1, RALBP1, RALGAPA1, RAN, RANBP1, RANBP10, RANBP2, RANBP3,
RANBP6, RANBP9, RANGAP1, RAP1A, RAP1B, RAP1GAP, RAPGEF2, RAPGEF3, RASGRF1, RASSF1, RAVER1, RB1, RBBP4, RBBP5, RBBP6, RBBP7, RBFOX1, RBL1, RBL2, RBM15, RBM15B, RBM33, RBM39, RBM48, RBMX,
RBMY1A1, RBPMS, RBX1, RCHY1, RCOR1, RCOR3, RECQL4, RECQL5, REL, RELA, RELB, REPS1, RERE, RET, REV1, RFC2, RFC5, RFXANK, RGPD4, RGPD5, RHEB, RHOA, RHOC, RHOG, RHOXF2,
RIC8A, RIF1, RING1, RIPK1, RIPK2, RIPK3, RLIM, RND2, RNF10, RNF11, RNF126, RNF14, RNF144B, RNF146, RNF185, RNF2, RNF32, RNF40, RNF8, RNPS1, ROCK1, RPA2, RPAP3, RPL14, RPL23A,
RPS16, RPS2, RPS6KA1, RPS6KA2, RPS6KB1, RPTOR, RUFY1, RUFY2, RUNX2, RUNX3, RUVBL1, RUVBL2, RYK, RYR2, S100A10, S100A11, S100A7, S100A8, S100A9, S100P, SAFB, SAFB2, SALL1, SASH1, SATB1,
SCAP, SDF4, SEC23A, SF3A2, SF3B1, SF3B6, SFPQ, SH3BP1, SH3RF1, SHANK1, SHC1, SHC3, SHKBP1, SIK2, SIM2, SLMAP, SMAD1, SMAD2, SMAD3, SMAD4, SMAD7, SMAD9, SMARCA2, SMARCA4, SMARCA5,
SMARCAD1, SMARCC1, SMARCC2, SMURF1, SMURF2, SNCAIP, SNIP1, SNRNP200, SOCS1, SP1, SP140, SP3, SPAG9, SPI1, SPIB, SPTAN1, SPTBN1, SPTBN2, SRC, SREBF1, SREK1, SRI, SRP72, SRPK1, SRPK2,
SRSF1, SRSF11, SRSF6, ST13, STAG1, STAG2, STAP2, STARD9, STAT1, STAT3, STAT5A, STK11, STK3, STK38, STK39, STRAP, STRN, STRN3, STUB1, SUGT1, SUZ12, SVIL, SYK, SYMPK, SYNCRIP,
SYNGAP1, SYNJ2BP, TAF2, TAF3, TAL1, TARDBP, TAX1BP1, TAX1BP3, TBC1D2B, TBC1D4, TBCD, TBK1, TBL1X, TBL1XR1, TBL1Y, TBL3, TBP, TCERG1, TCF3, TCF4, TEC, TERF1, TERF2IP, TESK1, TEX14,
TFAP4, TFCP2, TFDP1, TGFBR1, TGFBR2, THAP11, THOC6, TIFA, TJP1, TLE1, TLE2, TLE3, TNFRSF10A, TNFRSF10B, TNFRSF1A, TNIK, TNIP2, TNK2, TNKS, TNKS2, TNPO1, TNPO2, TNRC6B, TOMM34, TOP2A,
TOP2B, TOPORS, TP53, TP53BP1, TP53BP2, TP53RK, TP63, TP73, TPT1, TRADD, TRAF2, TRAF3, TRAF6, TRIM16, TRIM21, TRIM27, TRIM28, TRIM32, TRIM33, TRIM40, TRIM68, TRIOBP, TRIP13, TRMT2A, TRPC5,
TRPS1, TRRAP, TSC2, TSSK1B, TTBK2, TTC27, TTC5, TTK, TTN, TUT1, TYK2, U2AF1, U2AF2, UBE4B, UBQLN1, UBR1, UHRF2, UNC13B, UNC5C, UPF3A, USF2, USP13, USP20, USP39, USP5,
USP9X, UTRN, VASP, VAV1, VCP, VIM, VRK1, VRK2, VRK3, WAPL, WAS, WBP4, WDCP, WDFY2, WDHD1, WDR18, WDR20, WDR26, WDR31, WDR33, WDR36, WDR4, WDR62, WDR81, WDR88,
WDR90, WDR91, WDTC1, WEE1, WIPI2, WIZ, WRAP73, WRNIP1, WSB2, WT1, WWOX, WWP1, WWP2, WWTR1, XIAP, XPO1, XPO4, XPO5, XPO6, XPO7, XPOT, XRCC1, XRCC6, YAP1, YES1,
YY1, ZBTB10, ZBTB12, ZBTB16, ZBTB33, ZBTB48, ZCCHC10, ZDHHC17, ZFC3H1, ZFHX3, ZFYVE9, ZGPAT, ZHX1, ZHX2, ZHX3, ZMAT2, ZMYND11, ZNF16, ZNF165, ZNF181, ZNF219, ZNF223, ZNF232, ZNF250, ZNF263,
ZNF281, ZNF302, ZNF33B, ZNF384, ZNF417, ZNF426, ZNF512B, ZNF646, ZNF668, ZNF689, ZNF71, ZNF711, ZNF787, ZNF790
